microRNA set: metencephalon development (GO:0022037)
Species: Mus musculus
Database: miEAA, GO Annotations indirect mature

microRNAs (6):
mmu-miR-146a-5p, mmu-miR-148a-3p, mmu-miR-19b-3p, mmu-miR-494-3p, mmu-miR-706, mmu-miR-98-5p
